monosaccharide binding
Canis lupus familiaris, Gene Ontology annotations

Binding to a monosaccharide. Monosaccharides are the simplest carbohydrates; they are polyhydroxy aldehydes H[CH(OH)]nC(=O)H or polyhydroxy ketones H[CHOH]nC(=O)[CHOH]mH with three or more carbon atoms. They form the constitutional repeating units of oligo- and polysaccharides.

Identifier: GO:0048029
Parent terms: is a carbohydrate binding; is a small molecule binding
Child terms with annotated genes: galactose binding (2); D-glucose binding (9); D-mannose binding (14); L-ascorbic acid binding (17); fucose binding (5); fructose binding (3)
Aspect: molecular function
Evidence codes: IBA biological aspect of ancestor; IEA electronic annotation

Genes annotated directly (2):
- ALPK1 (alpha kinase 1): enables, IBA; IEA
- A0A8I3MNX6: enables, IBA; IEA

Genes annotated directly: enables, IEA (6):
A0A8I3PH64, GPI, PFKP, PFKL, FUOM, PFKM

Further genes annotated to more specific terms (43):
P3H3, ACR, PHYH, SLC2A8, OGFOD1, EGLN2, LMAN2L, LMAN2, LMAN1, ENG, LMAN1L, CLEC17A, P4HA3, OGFOD2, GALK1, P3H1, HKDC1, HK1, PLOD2, P3H2, HK3, IGF2R, P4HA2, CLEC4G, ASGR1,
COLEC10, GCK, G6PD, COLEC11, CLN5, PLOD3, PLOD1, EGLN1, ASGR2, P4HTM, PYGL, EGLN3, MRC1, OGFOD3, KHK, P4HA1, HK2, SLC2A3
